# RENAL CELL CARCINOMA

Organism: Homo sapiens
Source: Enrichr library GWAS Catalog 2025
Set type: genes mapped to variants associated with a trait
Resource: https://www.ebi.ac.uk/gwas

Genes (18):
- ABTB3 (ankyrin repeat and BTB domain containing 3)
- ATM (ATM serine/threonine kinase)
- DPF3 (double PHD fingers 3)
- EPAS1 (endothelial PAS domain protein 1)
- FAF1 (Fas associated factor 1)
- ITPR2 (inositol 1,4,5-trisphosphate receptor type 2)
- LRRIQ4 (leucine rich repeats and IQ motif containing 4)
- MYC (MYC proto-oncogene, bHLH transcription factor)
- PDZD2 (PDZ domain containing 2)
- POGLUT3 (protein O-glucosyltransferase 3)
- RBFOX1 (RNA binding fox-1 homolog 1)
- RHOBTB2 (Rho related BTB domain containing 2)
- SAMD5 (sterile alpha motif domain containing 5)
- SCARB1 (scavenger receptor class B member 1)
- SLC6A18 (solute carrier family 6 member 18)
- STN1 (STN1 subunit of CST complex)
- TNFRSF10B (TNF receptor superfamily member 10b)
- ZEB2 (zinc finger E-box binding homeobox 2)
